# COMPOUND 1 [PMID: 24793884]

Organism: Homo sapiens
Source: DGIdb

Targets (4):
- CDK8 (cyclin dependent kinase 8): inhibitor; GuideToPharmacology
- CDC7 (cell division cycle 7): inhibitor; GuideToPharmacology
- TAOK3 (TAO kinase 3): inhibitor; GuideToPharmacology
- MAP3K19 (mitogen-activated protein kinase kinase kinase 19): inhibitor; GuideToPharmacology
